Gene set: late endosome membrane
Species: Homo sapiens
Database: Harmonizome dataset COMPARTMENTS Text-mining Protein Localization Evidence Scores
Description: The lipid bilayer surrounding a late endosome. (Gene Ontology, GO_0031902)
Set type: cellular component
Association: protein-cellular component associations from automated text-mining of biomedical literature
Measurement: association by text-mining

Genes (85):
LAMTOR4, LAMTOR5, EFNA5, STARD3NL, RRAGC, MTOR, LAMTOR3, LAMTOR1, RHEB, OCIAD1, SNX16, LAMTOR2, CPLX2, TMEM106B, RAB15, WDR83, STARD3, ANXA8, SEC14L2, RRAGB, VPS8, SLC36A1, CD274, APPL1, TRAPPC10,
ITGA2, SEH1L, VPS72, VPS16, ARPC2, FLCN, TOM1, TOLLIP, TTPA, MUC16, GYPC, RALGDS, RPTOR, SLC38A2, TRIM37, VASN, TBP, CHMP3, MNT, DDIT4, HAX1, TPPP, ABCA3, NPC1, LAMP1,
FUT3, NPC1L1, DNAH8, TFEB, PLIN3, CD63, FGD1, PRDX2, LAMP2, RLBP1, PLD1, CELSR3, STX6, MUC4, HM13, MAP2K1, SEC13, F2, GFER, MMD, BNIP3, SERPINE2, NEDD4, STK11, ATP12A,
ATP4A, MGAM, NPC2, AXIN1, TFPI, FLT3, COL18A1, VPS4A, CALR, PTPN1
